Organism: Mus musculus
Source: TransmiR v3, ChIP-seq

Level 1: binding at a predicted promoter (76):
- mmu-let-7k
- mmu-mir-101c
- mmu-mir-103-1
- mmu-mir-103-2
- mmu-mir-12180
- mmu-mir-12181
- mmu-mir-12196
- mmu-mir-12201
- mmu-mir-12205
- mmu-mir-15b
- mmu-mir-16-2
- mmu-mir-17
- mmu-mir-18a
- mmu-mir-1927
- mmu-mir-1930
- mmu-mir-1942
- mmu-mir-1962
- mmu-mir-199a-2
- mmu-mir-19a
- mmu-mir-19b-1
- mmu-mir-20a
- mmu-mir-214
- mmu-mir-22
- mmu-mir-28a
- mmu-mir-3083b
- mmu-mir-3087
- mmu-mir-3097
- mmu-mir-30d
- mmu-mir-3108
- mmu-mir-3473c
- mmu-mir-3473d
- mmu-mir-34b
- mmu-mir-34c
- mmu-mir-350
- mmu-mir-3572
- mmu-mir-378a
- mmu-mir-5106
- mmu-mir-5107
- mmu-mir-5123
- mmu-mir-6236
- mmu-mir-6374
- mmu-mir-6387
- mmu-mir-664
- mmu-mir-6896
- mmu-mir-6921
- mmu-mir-6922
- mmu-mir-6927
- mmu-mir-6928
- mmu-mir-6939
- mmu-mir-6943
- mmu-mir-6946
- mmu-mir-6963
- mmu-mir-698
- mmu-mir-7012
- mmu-mir-7023
- mmu-mir-7031
- mmu-mir-7050
- mmu-mir-7057
- mmu-mir-7068
- mmu-mir-7081
- mmu-mir-7084
- mmu-mir-7086
- mmu-mir-7087
- mmu-mir-709
- mmu-mir-7212
- mmu-mir-7216
- mmu-mir-7647
- mmu-mir-7653
- mmu-mir-7654
- mmu-mir-7667
- mmu-mir-7671
- mmu-mir-8115
- mmu-mir-9-3
- mmu-mir-92a-1
- mmu-mir-92b
- mmu-mir-9768

Level 2: binding at a promoter supported by high-throughput data (18):
mmu-mir-3473f mmu-mir-7649 mmu-mir-6974 mmu-mir-877 mmu-mir-21a mmu-mir-1192 mmu-mir-7675 mmu-mir-29a mmu-mir-7676-2 mmu-mir-700 mmu-mir-6989 mmu-mir-155 mmu-mir-6973a mmu-mir-146b mmu-mir-5103 mmu-mir-7676-1 mmu-mir-6936 mmu-mir-29b-1

Transcription factor: Stat5b (signal transducer and activator of transcription 5B)
